Organism: Homo sapiens
Source: Harmonizome dataset GO Biological Process Annotations 2023
Set type: biological process
Association: gene-biological process associations from curated gene annotations
Measurement: association by literature curation

Genes (187):
ABCC2, ACVRL1, ADAM10, AMH, ANXA7, AP1AR, APLN, APLNR, APOE, APP, ATOH8, ATP2B4, AURKA, BMP2, BMP4, BMPR1A, CCDC3, CCL3, CCR1, CD28, CD34, CD3E, CD46, CELF1, CHD4,
CHMP1A, CILP, CITED2, CLDN19, CLDN3, CLDN5, CNOT7, CNPY2, CPNE1, CREB3L1, CRKL, CXCL8, DAXX, DDRGK1, DGKQ, DICER1, DIP2A, DLL4, DNMT1, EDN1, EDNRB, EMILIN1, ENG, ERP29, ESR1,
FBXW7, FGF19, FGF2, FLCN, FLOT2, FOXP1, GATA2, GATA5, GPER1, GSK3B, HAND2, HAVCR2, HDAC1, HEY2, HIF1A, HINFP, HRAS, HSP90AB1, ID2, IFNA2, IFNG, IGF1, INS, ITGB8, KDM4A,
KDR, KLF4, KRT17, LDLR, LGALS9, LGMN, LILRB2, LOC105375355, LRP1, LRP3, MAPT, MARK1, MECP2, MEF2C, MMP8, MSR1, MTMR2, MYADM, MYCN, NDFIP1, NDFIP2, NFKB1, NKX3-1, NOCT, NOS2,
NOTCH1, NOTCH2, NR0B2, NTS, OCLN, OLFM1, OPRD1, OPTN, OVOL2, PARK7, PARP10, PARP14, PARP15, PARP9, PCSK9, PDCD10, PDGFB, PGR, PICALM, PINK1, PLA2G3, POU4F1, PPARG, PPP2CB, PRKAA1,
PRKAA2, PRKAR1A, PRKN, PSEN1, PTH, PTPN22, PTRH2, RACK1, RB1, RBL1, RBL2, RBMS3, REL, REST, ROBO1, ROCK2, SETDB1, SETDB2, SFMBT2, SFRP1, SFRP2, SH3GL2, SIRT1, SLC24A3, SLC2A10,
SLC7A5, SMAD3, SMAD5, SMCR8, SMO, SNX12, SORD, SOX11, SPI1, STAT3, STC2, STOX1, SUB1, TAF1, TARDBP, TCEAL1, TERF2, TERT, TGFB1, TGFB2, TIPARP, TLE5, TNF, TRAT1, TRIM6,
TTBK1, VEGFA, VHL, WNT4, WWP2, YAP1, YY1, ZC3H12A, ZNF148, ZNF281, ZNF410, ZNF503

Gene set: negative regulation of macromolecule metabolic process
Any process that decreases the frequency, rate or extent of the chemical reactions and pathways involving macromolecules, any molecule of high relative molecular mass, the structure of which essentially comprises the multiple repetition of units derived, actually or conceptually, from molecules of low relative molecular mass. (Gene Ontology, GO_0010605)
Link: http://amigo.geneontology.org/amigo/term/GO_0010605
